Organism: Homo sapiens
Source: Gene Ontology annotations
Aspect: cellular component
Evidence codes: IBA biological aspect of ancestor; IEA electronic annotation

Genes annotated directly (2):
- ZPBP: part of, IBA
- ZPBP2: part of, IBA; IEA

Genes annotated directly: part of, IEA (6):
CCT2, CCT3, CCT4, CCT8, HSPA1L, TCP1

GO term: zona pellucida receptor complex
A multisubunit complex comprising the chaperonin-containing T-complex and several other components involved in mediating sperm-oocyte Interaction.
Identifier: GO:0002199
Parent terms: is a protein-containing complex
